# viable cell with normal cell morphology during nitrogen starvation

Organism: Schizosaccharomyces pombe
Source: PomBase single-locus phenotype annotations

A cell phenotype in which a cell has normal volume, dimensions and shape, and is viable, when subject to nitrogen starvation.

Genes whose perturbation gives this phenotype (2):
- chp2 (heterochromatin (HP1) family chromodomain protein Chp2): chp2delta (deletion, microscopy) PMID:27738016
- pmr1 (P-type calcium transport ATPase Pmr1): pmr1delta (deletion, cell growth assay) PMID:31201205

Identifier: FYPO:0006935
Synonyms: small viable spherical cell during nitrogen starvation; viable cell with normal cell morphology during nitrogen depletion; viable cell with normal cell morphology during nitrogen deprivation; viable cell with normal cell shape and size during nitrogen starvation; viable cell with normal morphology during nitrogen starvation; viable orb during nitrogen starvation
Parent terms: is a viable cell; is a normal cell morphology during nitrogen starvation
